Organism: Macaca mulatta
Source: Gene Ontology annotations
Aspect: cellular component
Evidence codes: IBA biological aspect of ancestor; IEA electronic annotation

Genes annotated directly (2):
- C1QB (complement C1q B chain): is active in, IBA; IEA
- C1QC (complement C1q C chain): is active in, IBA; IEA

Further genes annotated to more specific terms (4):
- LOC703257
- PICALM (phosphatidylinositol binding clathrin assembly protein)
- DNAJC6 (DnaJ heat shock protein family (Hsp40) member C6)
- SNAP91 (synaptosome associated protein 91)

GO term: extrinsic component of presynaptic membrane
The component of the presynaptic membrane consisting of gene products and protein complexes that are loosely bound to one of its surfaces, but not integrated into the hydrophobic region.
Identifier: GO:0098888
Synonyms: extrinsic component of presynaptic plasma membrane
Parent terms: is a extrinsic component of synaptic membrane; part of presynaptic membrane
Child terms with annotated genes: extrinsic component of presynaptic endocytic zone membrane (4)
